Organism: Xenopus tropicalis
Source: Alliance of Genome Resources disease annotations
Further genes annotated only to more specific terms: 443
Evidence codes: IEA electronic annotation

Associated genes (60):
- asnsd1 (asparagine synthetase domain containing 1): implicated via orthology, IEA based on Asnsd1 (Mmu)
- psmc5 (proteasome 26S subunit, ATPase 5): implicated via orthology, IEA based on RPT6 (Sce)
- LOC100485637 (myosin-7): implicated via orthology, IEA based on Mhc (Dme)
- col15a1 (collagen, type XV, alpha 1): implicated via orthology, IEA based on Mp (Dme)
- myh2 (myosin, heavy chain 2, skeletal muscle, adult): implicated via orthology, IEA based on Mhc (Dme)
- mtm1 (myotubularin 1): implicated via orthology, IEA based on mtm (Dme)
- myh3 (myosin, heavy chain 3, skeletal muscle, embryonic): implicated via orthology, IEA based on Mhc (Dme)
- flnc (filamin C): implicated via orthology, IEA based on cher (Dme)
- myh4l (myosin heavy chain 4 like): implicated via orthology, IEA based on Mhc (Dme)
- LOC100495802 (myosin-4-like): implicated via orthology, IEA based on Mhc (Dme)
- lpl (lipoprotein lipase): implicated via orthology, IEA based on LPL (Hsa)
- LOC100495968 (myosin-4): implicated via orthology, IEA based on Mhc (Dme)
- mybpc2 (myosin binding protein C2): implicated via orthology, IEA based on mybpc2b (Dre)
- clcn2 (chloride voltage-gated channel 2): implicated via orthology, IEA based on ClC-a (Dme)
- flnb (filamin B): implicated via orthology, IEA based on cher (Dme)
- clcnka (chloride channel protein ClC-Ka): implicated via orthology, IEA based on ClC-a (Dme)
- lmnb1 (lamin B1): implicated via orthology, IEA based on Lam (Dme), LamC (Dme)
- obscn (obscurin, cytoskeletal calmodulin and titin-interacting RhoGEF): implicated via orthology, IEA based on sls (Dme)
- LOC100493121 (myosin-4): implicated via orthology, IEA based on Mhc (Dme)
- LOC101731584 (myotubularin-related protein 2): implicated via orthology, IEA based on mtm (Dme)
- myh15 (myosin heavy chain 15): implicated via orthology, IEA based on Mhc (Dme)
- myh7l (myosin, heavy chain 7, cardiac muscle, beta): implicated via orthology, IEA based on Mhc (Dme)
- LOC100495212 (myosin-4-like): implicated via orthology, IEA based on Mhc (Dme)
- myot (myotilin): implicated via orthology, IEA based on sls (Dme)
- dnm2 (dynamin 2): implicated via orthology, IEA based on Dnm2 (Mmu)
- clcnkb (chloride channel, voltage-sensitive Kb): implicated via orthology, IEA based on ClC-a (Dme)
- actg1 (actin gamma 1): implicated via orthology, IEA based on Act88F (Dme)
- col18a1 (collagen type XVIII alpha 1): implicated via orthology, IEA based on Mp (Dme)
- megf10 (multiple EGF like domains 10): implicated via orthology, IEA based on drpr (Dme), megf10 (Dre)
- flna (filamin A): implicated via orthology, IEA based on cher (Dme)
- ldb3 (LIM domain binding 3): implicated via orthology, IEA based on alp-1 (Cel)
- lmnb3 (lamin B3): implicated via orthology, IEA based on Lam (Dme), LamC (Dme)
- atp2a1 (ATPase, Ca++ transporting, cardiac muscle, fast twitch 1): marker via orthology, IEA based on Atp2a1 (Rno)
- npl (N-acetylneuraminate pyruvate lyase (dihydrodipicolinate synthase)): implicated via orthology, IEA based on npl (Dre)
- col4a1 (collagen, type IV, alpha 1): implicated via orthology, IEA based on Col4a1 (Dme)
- myh8 (myosin, heavy chain 8, skeletal muscle, perinatal): implicated via orthology, IEA based on Mhc (Dme)
- col4a2 (collagen, type IV, alpha 2): implicated via orthology, IEA based on Col4a1 (Dme)
- pnpla2 (patatin like phospholipase domain containing 2): implicated via orthology, IEA based on PNPLA2 (Hsa)
- myh4 (myosin, heavy chain 4, skeletal muscle): implicated via orthology, IEA based on Mhc (Dme)
- mtmr2 (myotubularin related protein 2): implicated via orthology, IEA based on mtm (Dme)
- tpm2 (tropomyosin 2): implicated via orthology, IEA based on TPM2 (Hsa)
- megf11 (multiple EGF-like-domains 11): implicated via orthology, IEA based on drpr (Dme)
- myh7b (myosin, heavy chain 7B, cardiac muscle, beta): implicated via orthology, IEA based on Mhc (Dme)
- tardbp (TAR DNA binding protein): implicated via orthology, IEA based on TARDBP (Hsa)
- LOC100495065 (myosin-3): implicated via orthology, IEA based on Mhc (Dme)
- lmna (lamin A/C): implicated via orthology, IEA based on Lam (Dme), LamC (Dme)
- mybpc3 (myosin binding protein C3): implicated via orthology, IEA based on MYBPC3 (Hsa)
- golga2 (golgin A2): implicated via orthology, IEA based on GOLGA2 (Hsa)
- pear1 (platelet endothelial aggregation receptor 1): implicated via orthology, IEA based on drpr (Dme)
- fhl1 (four and a half LIM domains 1): implicated via orthology, IEA based on fhl1a (Dre)
- actb (actin, beta): implicated via orthology, IEA based on Act88F (Dme)
- pfn1 (profilin 1): implicated via orthology, IEA based on chic (Dme)
- pdlim5 (PDZ and LIM domain 5): implicated via orthology, IEA based on alp-1 (Cel)
- myh13 (myosin, heavy chain 13, skeletal muscle): implicated via orthology, IEA based on Mhc (Dme)
- lmnb2 (lamin B2): implicated via orthology, IEA based on Lam (Dme), LamC (Dme)
- ampd1 (adenosine monophosphate deaminase 1): implicated via orthology, IEA based on AMPD1 (Hsa)
- LOC101730386 (myosin-4-like): implicated via orthology, IEA based on Mhc (Dme)
- hmgcr (3-hydroxy-3-methylglutaryl-CoA reductase): implicated via orthology, IEA based on Hmgcr (Dme)
- clcn1 (chloride channel, voltage-sensitive 1): implicated via orthology, IEA based on ClC-a (Dme)
- mtmr1 (myotubularin related protein 1): implicated via orthology, IEA based on mtm (Dme)

Disease: myopathy
A muscular disease in which the muscle fibers do not function resulting in muscular weakness.
Identifier: DOID:423
Synonyms: Myopathic Condition; Myopathic Conditions; Myopathies
Parent terms: is a muscle tissue disease
Child terms with annotated genes: X-linked myopathy with excessive autophagy (1); myoglobinuria (5); myofibrillar myopathy (22); King Denborough syndrome (1); congenital myopathy (112); myopathy with extrapyramidal signs (1); neurogenic scapuloperoneal syndrome Kaeser type (1); myofascial pain syndrome (3); myositis (119); mitochondrial myopathy (51); muscular atrophy (83); polymyalgia rheumatica (36); Tubular Aggregate Myopathies (2); Reducing Body Myopathies (1); Myopathy with myalgia, increased serum creatine kinase, and with or without episodic rhabdomyolysis (2); myopathy of extraocular muscle (1); muscular dystrophy (206)
